PMC2089068__F3
Homo sapiens, Harmonizome dataset PFOCR Pathway Figure Associations 2024

Relative transcript levels for genes from carbon central metabolism for PB12 (first value) and PB13 (second value), as compared to JM101 (Pathway Figure Optical Character Recognition, )

Study: PMC2089068
Link: https://pfocr.wikipathways.org/figures/PMC2089068__F3.html
Set type: pathway
Association: protein-pathway associations extracted from figures in published literature
Measurement: association by literature curation

Genes (8):
SDHC, CIT, SDHA, EDA, MAL, SDHB, RPE, GALP
